Compound: Pirinixic acid
Species: Homo sapiens
Database: DSigDB
Evidence: ChEMBL activity

Targets (5):
- ALDH1A1 (aldehyde dehydrogenase 1 family member A1): Potency 10000.0 nM
- CYP2D6 (cytochrome P450 family 2 subfamily D member 6 (gene/pseudogene)): AC50 3162.28 nM; Potency 3162.3 nM
- CYP3A4 (cytochrome P450 family 3 subfamily A member 4): Potency 6309.6 nM
- HPGD (15-hydroxyprostaglandin dehydrogenase): Potency 25118.9 nM
- PPARA (peroxisome proliferator activated receptor alpha)
